Singlet-3 iModulon
Pseudomonas aeruginosa PAO1, iModulonDB, dataset precise364

Category: Singlet
Method: independent component analysis of an RNA expression compendium
Expression variance explained: 0.08%

Member genes:
- PA1230: hypothetical protein [Function unknown]
- PA4881: hypothetical protein
